# nt5e

Organism: Homo sapiens
Source: Harmonizome dataset GeneRIF Biological Term Annotations
Set type: biological term
Association: gene-biological term associations from literature-supported statements describing functions of genes
Measurement: association by literature curation

5'-nucleotidase, ecto (CD73). The protein encoded by this gene is a plasma membrane protein that catalyzes the conversion of extracellular nucleotides to membrane-permeable nucleosides. The encoded protein is used as a determinant of lymphocyte differentiation. Defects in this gene can lead to the calcification of joints and arteries. Two transcript variants encoding different isoforms have been found for this gene.[provided by RefSeq, Mar 2011] (NCBI Entrez Gene Database, 4907)

Genes (6):
- ABCC6 (ATP binding cassette subfamily C member 6)
- ENPP1 (ectonucleotide pyrophosphatase/phosphodiesterase 1)
- NT5E (5'-nucleotidase ecto)
- SLC20A2 (solute carrier family 20 member 2)
- FCGBP (Fc gamma binding protein)
- TGFB1 (transforming growth factor beta 1)
